positive regulation of amino acid transport
Sus scrofa, Gene Ontology annotations

Any process that activates, maintains or increases the frequency, rate or extent of the directed movement of amino acids into, out of or within a cell, or between cells, by means of some agent such as a transporter or pore.

Identifier: GO:0051957
Synonyms: positive regulation of amino acid transmembrane transport; up regulation of amino acid transport; up-regulation of amino acid transport; upregulation of amino acid transport
Parent terms: is a positive regulation of amine transport; is a regulation of amino acid transport
Regulates: positively regulates amino acid transport
Child terms with annotated genes: positive regulation of L-glutamate import across plasma membrane (1); positive regulation of proline import across plasma membrane (2)
Aspect: biological process
Evidence codes: IBA biological aspect of ancestor; IEA electronic annotation

Genes annotated directly (2):
- ACE2 (angiotensin converting enzyme 2): involved in, IEA
- CLTRN (collectrin, amino acid transport regulator): involved in, IBA

Further genes annotated to more specific terms (1):
- SLC17A8 (solute carrier family 17 member 8)
